RNA polymerase II transcription factor activity, TBP-class protein binding (GO:0001132)
Saccharomyces cerevisiae, YeastEnrichr library GO Molecular Function 2018

Set type: genes annotated to a Gene Ontology molecular function

Genes (10):
- SRB5 (Srb5p)
- TAF2 (transcription initiation factor TFIID subunit TAF2)
- SRB2 (Srb2p)
- TAF1 (histone acetyltransferase)
- NCB2 (negative cofactor 2 transcription regulator complex subunit NCB2)
- TOA1 (transcription initiation factor IIA large subunit)
- BUR6 (negative cofactor 2 transcription regulator complex subunit BUR6)
- RAP1 (DNA-binding transcription factor RAP1)
- TOA2 (transcription initiation factor IIA subunit gamma)
- SUA7 (transcription factor SUA7)
